GO term: negative regulation of peptidyl-lysine crotonylation
Species: Homo sapiens
Database: Gene Ontology annotations
Description: Any process that stops or reduces the rate of crotonylation of a lysine residue in a protein.
Identifier: GO:0120094
Parent terms: is a negative regulation of protein modification process; is a regulation of peptidyl-lysine crotonylation
Regulates: negatively regulates peptidyl-lysine crotonylation
Aspect: biological process
Evidence codes: IDA direct assay

Genes annotated directly (1):
- CDYL (chromodomain Y like): involved in, IDA PMID:28803779
